Organism: Homo sapiens
Source: Harmonizome dataset NURSA Protein Complexes
Set type: protein complex
Association: protein-protein complex associations by identification of protein in complex recovered using IP-MS
Measurement: protein complex by immuno-precipitation followed by mass spectrometry

Genes (328):
ABCF3, ACACA, ACTG1, ACTG2, ACTL6A, ADAMTS14, AHNAK, AHNAK2, AHSA1, AK2, AMBRA1, ANP32B, ANXA2, ANXA7, AP2B1, APC, API5, ARFGAP2, ARFGEF2, ARFIP1, ARHGAP1, ARHGEF2, ATP6V1D, ATR, ATXN10,
BAG6, BBX, BRCA2, CACYBP, CAMSAP2, CAND1, CAPG, CAPNS1, CARMIL1, CCAR2, CCNB1, CCT2, CCT3, CCT4, CCT5, CCT6A, CCT7, CCT8, CDC37, CDC7, CDK3, CDK9, CHD8, CHUK, CKAP5,
CLASP1, CLTC, CNN2, CNOT1, CNOT11, CNOT12, CNOT7, COPA, COPG1, COPS5, COPS6, COPZ1, CORIN, CSE1L, CTNNA1, CTNND1, CUL4A, DCD, DDIT4, DDX17, DDX19A, DDX39A, DDX3Y, DDX46, DDX5,
DIAPH1, DIDO1, DNM1L, DNM2, DOK1, DSP, DYNC1H1, ECT2, EEF1A1, EEF1A2, EEF1B2, EIF4A1, EIF4A2, EIF4A3, EIF4G1, EPPK1, EPRS1, ERC1, EXOC4, FAM114A1, FANCI, FASN, FEN1, FHL2, FHOD1,
FKBP15, FLYWCH1, FLYWCH2, GAPVD1, GATAD2A, GATAD2B, GBF1, GCLM, GCN1, GEMIN5, GMPS, GTF2I, GTF3C5, H2AC7, H4C1, HAPLN4, HCFC1, HDAC1, HDAC2, HDLBP, HELLS, HLTF, HNRNPF, HNRNPK, HSP90AA1,
HSP90AB1, HSP90B1, HSPA1B, HSPA1L, HSPA2, HSPA5, HSPA6, HSPA8, HSPB1, HSPD1, HUWE1, IKBKB, IKBKG, INTS1, IPO4, IPO5, IPO7, IQGAP1, KDM5C, KIF11, KIF22, KIF23, KIF2C, KNSTRN, KPNA1,
KPNA6, KPNB1, LMNA, LOC100129520, LRRC1, LRRFIP1, MAD1L1, MAGED2, MAGT1, MAP2K1, MAP2K2, MAP2K3, MAPRE1, MATR3, MED12, MEGF8, MKI67, MLKL, MMS19, MOB1A, MORF4L1, MRTO4, MSH2, MSH6, MTA2,
MYH11, MYH9, N4BP2, NACA, NAGA, NAP1L4, NCAPD2, NCAPD3, NCAPH, NCAPH2, NCBP1, NDRG1, NELFB, NELFCD, NFATC2IP, NIBAN2, NOLC1, NPM1, NUDC, NUMA1, NUP155, NUP205, NUP93, OXSR1, PARP1,
PATL1, PAXIP1, PCBP1, PCBP2, PCBP3, PCNA, PDCD6IP, PDXDC1, PHGDH, PLEC, PLIN3, PLOD3, PMS2, POLR1B, POLR1C, POLR1E, POLR1G, PPP2R1A, PRDX6, PRKDC, PSMA5, PSMC2, PSMD5, PSME3, PTBP1,
PUF60, RACGAP1, RAD21, RAD51AP1, RANBP2, RANGAP1, RAVER1, RBBP7, RBM25, RBM39, RFC2, RFC3, RFC4, RFX5, RIF1, RIPOR3, RNASEH2A, RNPS1, RPA1, RPA2, RPL13, RPLP0, RPS6KA4, RRM2, RUVBL1,
RUVBL2, SBNO1, SCAF8, SEPTIN9, SH3KBP1, SHC1, SLC19A1, SMARCA4, SMARCAD1, SMARCC1, SMARCC2, SMARCE1, SMC1A, SMC2, SMC3, SMC4, SMU1, SNRNP200, SNRPD3, SPAG5, SPC24, SPR, SRP68, SRRM2, STAT3,
STAT5B, STIP1, STK4, TAGLN3, TANC1, TBC1D4, TBL3, TCOF1, TLN1, TNPO2, TNPO3, TOP2A, TPX2, TRIM21, TRIM28, TRIM33, TRIP11, TRIP13, TRRAP, TRUB1, TUBA1C, TUBA3E, TUBB, TUBB2A, TUBB4B,
TUBB6, TUBB7P, TUBGCP3, U2AF1, U2SURP, UBA52, UBE2K, UBE2S, UBE3C, UBR5, USP24, VARS1, VAT1, VCL, VIM, VRTN, WHRN, WRNIP1, WSCD2, XPNPEP3, XPO1, XRCC6, YKT6, YRDC, YWHAB,
YWHAE, YWHAG, YWHAZ

Set: BL7067 (IKBKB)
